RNA Polymerase I Promoter Opening R-HSA-73728
Homo sapiens, Enrichr library Reactome 2022

Set type: genes taking part in a curated pathway
Resource: https://reactome.org/download-data

Genes (32):
H2BC21 H2BC13 H2AJ H2BC9 H2BC3 DPEP2 H2AC4 H2AX H2AC7 H2BC12L H2BC12 H2AB1 H2BC15 MAPK3 H3C7 H2BC26 H2BC14 UBTF H4C15 H2AC14 H2AC20 H2AZ2 H2AC19 H3C13 H2BC1
H2BC17 H2BC4 H2AC6 H2BC5 H2BC11 H2AZ1 H3-3B
